Organism: Escherichia coli K-12 MG1655
Source: iModulonDB, dataset modulome
Method: independent component analysis of an RNA expression compendium
Expression variance explained: 0.63%

Member genes:
- cueO (b0123): cuprous oxidase/multicopper oxidase with role in copper homeostasis [Secondary metabolites biosynthesis, transport, and catabolism]
- afuB (b0263): CP4-6 prophage; ABC transporter membrane protein AfuB
- ykgM (b0296): putative ribosomal protein [Translation, ribosomal structure and biogenesis]
- copA (b0484): Cu(+) exporting P-type ATPase [Inorganic ion transport and metabolism]
- pliG (b1178): inhibitor of g-type lysozyme [Function unknown]
- mepM (b1856): peptidoglycan DD-endopeptidase MepM [Cell wall/membrane/envelope biogenesis]
- znuA (b1857): Zn(2(+)) ABC transporter periplasmic binding protein [Inorganic ion transport and metabolism]
- znuC (b1858): Zn(2(+)) ABC transporter ATP binding subunit [Inorganic ion transport and metabolism]
- znuB (b1859): Zn(2(+)) ABC transporter membrane subunit [Inorganic ion transport and metabolism]
- zinT (b1973): metal-binding protein ZinT [Function unknown]
- yodB (b1974): putative cytochrome [Energy production and conversion]
- mqsA (b3021): antitoxin of the MqsRA toxin-antitoxin system/DNA-binding transcriptional repressor MqsA [Transcription]
- mqsR (b3022): mRNA interferase/toxin of the MqsR-MqsA toxin-antitoxin system [Transcription]
- zntA (b3469): Zn(2(+))/Cd(2(+))/Pb(2(+)) exporting P-type ATPase [Inorganic ion transport and metabolism]
- rpmE (b3936): 50S ribosomal subunit protein L31 [Translation, ribosomal structure and biogenesis]
- ykgO (b4506): putative ribosomal protein [Translation, ribosomal structure and biogenesis]

iModulon: Zinc-1 iModulon
Regulator: Zur/ZntR/CueR
Function: Zinc sensing and uptake; copper sensing and export
Category: Metal Homeostasis
Overlap with the known regulon: precision 56%, recall 64%
